regulation of toll-like receptor signaling pathway
Homo sapiens, Harmonizome dataset GO Biological Process Annotations 2023

Any process that modulates the frequency, rate, or extent of toll-like receptor signaling pathway. (Gene Ontology, GO_0034121)

Link: http://amigo.geneontology.org/amigo/term/GO_0034121
Set type: biological process
Association: gene-biological process associations from curated gene annotations
Measurement: association by literature curation

Genes (21):
- GPS2 (G protein pathway suppressor 2)
- TLR9 (toll like receptor 9)
- TLR3 (toll like receptor 3)
- NLRP2B (NLR family pyrin domain containing 2B)
- CD36 (CD36 molecule (CD36 blood group))
- SMPDL3B (sphingomyelin phosphodiesterase acid like 3B)
- GPR108 (G protein-coupled receptor 108)
- IRF7 (interferon regulatory factor 7)
- LGR4 (leucine rich repeat containing G protein-coupled receptor 4)
- IRAK3 (interleukin 1 receptor associated kinase 3)
- TYRO3 (TYRO3 protein tyrosine kinase)
- OTUD4 (OTU deubiquitinase 4)
- GFI1 (growth factor independent 1 transcriptional repressor)
- BIRC2 (baculoviral IAP repeat containing 2)
- BIRC3 (baculoviral IAP repeat containing 3)
- IRF1 (interferon regulatory factor 1)
- CACTIN (cactin, spliceosome C complex subunit)
- TLR2 (toll like receptor 2)
- TLR5 (toll like receptor 5)
- LRRC14 (leucine rich repeat containing 14)
- NFKBIL1 (NFKB inhibitor like 1)
